Organism: Mus musculus
Source: RegNetwork

Targets (182):
Cd55b, 4933428G20Rik, Ip6k2, Tcf4, Srpk2, Slc1a2, Dapl1, Sgms1, Tspyl2, Ap1g1, Larp1, Hecw1, Pabir2, Kmt5c, Cryba4, Thra, Ibtk, Cckbr, Parva, Psg21, Scai, Sh2b1, Ube2h, Nfkb2, Rnf185,
B4galnt1, Rrad, Zfp207, Sp4, Myo1b, Tesmin, Paxip1, Adam22, Rbm22, Zfp106, Lsm2, Eln, Slc22a16, Mras, Tanc2, Fcgrt, Vps25, Git1, Phf20l1, Babam2, Adh4, Vtcn1, Adprh, Mogs, Rnf157,
Ppp2r1a, Adamts18, Itgav, Efna5, Plekhh2, Gnai1, Sec14l1, Syt1, Wrn, Togaram1, Btf3l4, 9030619P08Rik, Fam107b, Dagla, Gpr83, H4c8, Nxf2, 5430402E10Rik, Alg5, C2cd2l, Abhd15, Dcun1d1, Papola, Bcl6, Surf2,
Psg22, B3gat3, Nherf2, Nlrp3, Cers2, Map3k11, Got1, Gphb5, Ypel2, Il13, Neurl4, Chst2, Bcl11a, Fpgs, Sema4c, Pcsk6, Appbp2, Pde3a, Acan, Setmar, Nudt16l1, Senp7, Dchs1, Xk, Serpina3c,
Aknad1, Ntf3, Luc7l3, Slc38a5, Psg27, Cd37, Tmem176a, Aplp1, Dlgap3, Mt2, Dennd5a, Arhgef9, Col19a1, Fkbp3, Psg19, Ivl, Trpm3, Pcmt1, Add1, Agbl5, BC048671, Mef2a, Zic2, Dmrtc2, Chd3,
Sybu, Slc35a2, Arid1b, Tardbp, Npepps, Frrs1, Hpcal4, Cops4, Clpx, Dnaja2, Mea1, Ddr2, Meiob, Cntd1, Myot, Cux1, Sgk1, Pdk3, Casp14, Atn1, Dnajc13, Ttc28, Prss22, Poldip2, Sestd1,
Pmf1, Mrtfa, Zfhx2, Mark2, Zfp189, Ctsw, Fbxo33, Klhl18, Ap4e1, Abce1, Tssk2, Fam13b, Sar1b, Maml2, Anp32a, Prl, Lman1l, Pi4kb, Vegfa, Tmtc4, Kcnmb4, Ngfr, Terf1, Mepce, Psg17,
Slc36a1, Ap3s1, Foxc1, Pklr, Hdac7, Timd4, Dnase2b

Regulator: mmu-miR-299a-3p
